Organism: Homo sapiens
Source: Human Protein Atlas

Genes (25):
CHRND, COLQ, PREPL, SYT2, VAMP1, DOK7, CHRNA1, COL13A1, DPAGT1, SLC18A3, SCN4A, RAPSN, SLC5A7, AGRN, LRP4, CHAT, GFPT1, MUSK, ALG14, ALG2, CHRNE, MYO9A, SLC25A1, SNAP25, CHRNB1

Gene class: Congenital myasthenic syndrome
